GO term: regulation of adenylate cyclase-activating G protein-coupled receptor signaling pathway
Species: Danio rerio
Database: Gene Ontology annotations
Description: Any process that modulates the frequency, rate or extent of an adenylate cyclase-activating G protein-coupled receptor signaling pathway.
Identifier: GO:0106070
Synonyms: regulation of adenylate cyclase-activating G-protein coupled receptor signaling pathway
Parent terms: is a regulation of G protein-coupled receptor signaling pathway
Regulates: regulates adenylate cyclase-activating G protein-coupled receptor signaling pathway
Child terms with annotated genes: positive regulation of adenylate cyclase-activating G protein-coupled receptor signaling pathway (3); negative regulation of adenylate cyclase-activating G protein-coupled receptor signaling pathway (3)
Aspect: biological process
Evidence codes: IBA biological aspect of ancestor

Genes annotated directly (2):
- mrap2a (melanocortin 2 receptor accessory protein 2a): involved in, IBA
- mrap2b (melanocortin 2 receptor accessory protein 2b): involved in, IBA

Further genes annotated to more specific terms (4):
- crtc3 (CREB regulated transcription coactivator 3)
- mrap (melanocortin 2 receptor accessory protein)
- npy (neuropeptide Y)
- nme3 (NME/NM23 nucleoside diphosphate kinase 3)
